Organism: Homo sapiens
Source: SynGO expert annotations, shown on human orthologs

Genes annotated directly (2):
- CADPS (calcium dependent secretion activator): (Intact tissue, Antibody, Electron Microscopy, Western blot, Biochemical fractionation) PMID 9697858
- STXBP5 (syntaxin binding protein 5): (Intact tissue, Antibody, Electron Microscopy) PMID 17881523; (Cultured neurons, Over-expression, Antibody, Electron Microscopy, Wide-field fluorescence) PMID 28746398

Synaptic term: extrinsic component of neuronal dense core vesicle membrane
Identifier: GO:0098674
Parent terms: under neuronal dense core vesicle membrane
